TPK1
Homo sapiens, miEAA, miRTarBase mature

microRNAs (14):
hsa-miR-106a-5p hsa-miR-106b-5p hsa-miR-17-5p hsa-miR-20a-5p hsa-miR-20b-5p hsa-miR-3064-3p hsa-miR-371a-3p hsa-miR-4704-3p hsa-miR-4717-3p hsa-miR-519d-3p hsa-miR-526b-3p hsa-miR-548az-5p hsa-miR-548t-5p hsa-miR-93-5p
